Organism: Homo sapiens
Source: MSigDB C2, Enrichment Map gene sets

Genes (21):
- CARM1 (coactivator associated arginine methyltransferase 1)
- EGFR (epidermal growth factor receptor)
- EP300 (EP300 lysine acetyltransferase)
- ERBB2 (erb-b2 receptor tyrosine kinase 2)
- ERBB3 (erb-b2 receptor tyrosine kinase 3)
- ERBB4 (erb-b2 receptor tyrosine kinase 4)
- GRB2 (growth factor receptor bound protein 2)
- GRIP1 (glutamate receptor interacting protein 1)
- HRAS (HRas proto-oncogene, GTPase)
- IL6 (interleukin 6)
- IL6R (interleukin 6 receptor)
- IL6ST (interleukin 6 cytokine family signal transducer)
- MAP2K1 (mitogen-activated protein kinase kinase 1)
- MAPK1 (mitogen-activated protein kinase 1)
- MAPK3 (mitogen-activated protein kinase 3)
- PIK3CA (phosphatidylinositol-4,5-bisphosphate 3-kinase catalytic subunit alpha)
- PIK3R1 (phosphoinositide-3-kinase regulatory subunit 1)
- RAF1 (Raf-1 proto-oncogene, serine/threonine kinase)
- SHC1 (SHC adaptor protein 1)
- SOS1 (SOS Ras/Rac guanine nucleotide exchange factor 1)
- STAT3 (signal transducer and activator of transcription 3)

Pathway: BIOCARTA_HER2_PATHWAY
